# ZNF8 (zinc finger protein 8)

Organism: Homo sapiens
Source: ChEA3 tissue library, heart
Content: genes co-expressed with the factor in samples of this tissue

Co-expressed genes (300):
LA16C-431H6.6, HCAR1, CARF, ZSCAN2, TTL, ZNF626, PSPN, POU2AF1, AC004813.1, CEACAM22P, RP11-570L14.1, CDC20B, GPR63, ACTR3C, STMND1, PDZD9, ATAD3C, OR51E2, PTH2R, ZNF157, NDST4, WBP2NL, WTAPP1, ARL5C, STK32A,
ARHGAP42P5, MARVELD3, PRAM1, ATP6V0CP1, RP11-339A11.1, USP17L6P, PSG11, RP4-675G8.3, RP11-546B8.3, PHOX2B, ZNF679, MAGEA11, OR10J8P, CTB-23I7.3, RP11-618I10.4, MSNP1, RP11-561N12.6, SPDYE3, NPM1P24, RP13-644M16.4, TNFAIP8, RP11-80H5.5, FUT6, FAM131A, RP11-551L14.4,
SIRPB1, PALB2, PSMG4, FBXL20, ZNHIT3, RP11-10G12.2, SDSL, ALKBH2, UNKL, RPE, RUNDC3A, MYO5C, AHI1, HENMT1, BRME1, SLC1A6, IFT56, RP11-849H4.2, SEH1L, SFTPB, LRRC69, OGFR, ZNF767P, ZNF200, ACOX1,
RP11-480I12.9, FRS3, NARF, ZNF468, C10orf67, XPNPEP3, MISO1, IRAK1BP1, NPHS2, ELMOD3, CCDC66, SCLY, SLC39A4, NGLY1, CDAN1, PSMA6, GCC2, SLC25A23, LILRA2, GATAD1, ZBTB7B, CERS5, DDX23, TMEM52B, GPR65,
MLKL, AFG2A, NOL11, ETNK2, ANKRD42, ZNF264, DEMA1, ZCCHC8, AP4S1, BMERB1, NANS, CAMK1, SLC4A1, WDR73, RPAIN, ATPAF2, RSBN1L, RNASET2, COX11, KAT14, MTG2, PIK3CD, RIMKLA, UNC80, PEX26,
SNX11, RP11-10O17.1, PARP8, FHIP1A, MOSPD2, LRCH3, TRIM73, IFT22, ZNF555, TROAP, CHMP1B, GNAI3, MTND1P10, GIMAP1, ZNF808, ZNF813, MRTO4, OSBPL10, SEMA6B, TVP23C, AC069368.3, TMEM41B, DTX4, TSLIG1, GAREM1,
ARHGAP22, COQ5, ARHGAP28, ZNF471, RAB32, LSM7, HUS1, PPP1R26P4, MTAP, NLK, ADPGK, FKBP11, DPPA4, CSF3R, SNCA, PCNX4, IPO11, CCNB3P1, VPS35L, MKNK1, TLNRD1, C19orf12, ZNF506, NKAP, SPRYD4,
EHBP1L1, CCDC12, PSEN1, POMT2, UBE2J2, PM20D2, FIBP, LPAL2, ITGB2, TESC, IER5, RBM5, GNE, RBM8A, DHX36, MVD, ZBED5, H2BC26, ARHGEF6, NUP107, NFE2L2, RANBP9, KIAA0930, AVL9, PDS5A,
PI4KB, SHPRH, UBE2Q1, RPS6KB2, KIFC3, STARD10, FLYWCH1, FHIP2B, RBBP6, MX1, HLA-F, EIF2B3, IFT80, PRMT2IP, HCFC1, EPB41L5, TEN1, IRAG1, TMEM147, ZNF121, CDC5L, FER, PPM1B, NSMF, CBL,
LGALS8, TRIM33, ELOC, NCOA1, ORAI2, ABCE1, COTL1, ANKLE2, ME2, MLLT6, STIP1, TMEM123, ATOSB, PRKCB, WDR90, VAPB, RACK1, AK2, RALGAPA1, EFR3A, ELK4, TMEM170A, VPS13B, TP53INP1, DCAF11,
VGLL4, TANGO2, GRWD1, INTU, SPN, POLR2A, RASGRP3, NEDD4, ANK3, NXN, BLOC1S6, ZNFX1, TMEM59, HBB, ASPA, SMIM7, RPL21, TMEM209, ATP6V1A, MAPK1IP1L, PYGL, MEGF9, GTF2IRD2, VPS26C, PLCD3,
FOXO3, DNTTIP2, SPOP, CCNB1IP1, GPR107, EMP2, APLP1, EVI5, ADGRD1, TUBGCP6, FZR1, ATXN3, RBM20, PUM1, CYB561A3, CYFIP2, TSG101, SLC28A2, APOBR, COX17, MICOS13, SIRT5, PANK2, PTCH1, TXN2
